Set: cellular hypotonic response
Species: Homo sapiens
Database: Harmonizome dataset GO Biological Process Annotations 2023
Description: Any process that results in a change in state or activity of a cell (in terms of movement, secretion, enzyme production, gene expression, etc.) as a result of detection of, or exposure to, a hypotonic environment, i.e. an environment with a lower concentration of solutes than the organism or cell. (Gene Ontology, GO_0071476)
Link: http://amigo.geneontology.org/amigo/term/GO_0071476
Set type: biological process
Association: gene-biological process associations from curated gene annotations
Measurement: association by literature curation

Genes (7):
- AQP5 (aquaporin 5)
- CAB39 (calcium binding protein 39)
- MYLK (myosin light chain kinase)
- SLC12A6 (solute carrier family 12 member 6)
- SLC4A11 (solute carrier family 4 member 11)
- STK39 (serine/threonine kinase 39)
- TRPV4 (transient receptor potential cation channel subfamily V member 4)
